Organism: Mus musculus
Source: Rat Genome Database disease ontology annotations
Evidence codes: IAGP association of genotype and phenotype; ISO sequence orthology

Genes annotated directly (3):
- Prph2 (peripherin 2): ISO from ClinVar PMID:11139241
- Chm (CHM Rab escort protein): IAGP from MouseDO; ISO from CTD; ISO from OMIM; 1 more
- Topors (topoisomerase I binding, arginine/serine-rich): ISO from ClinVar PMID:25741868

Disease: Choroideremia
An X chromosome-linked abnormality characterized by atrophy of the choroid and degeneration of the retinal pigment epithelium causing night blindness.
Identifier: DOID:9821
Synonyms: CHM; choroideremias; progressive choroidal atrophy; progressive tapetochoroidal dystrophies; progressive tapetochoroidal dystrophy; TCD
Parent terms: is a X-linked monogenic disease; is a choroid disease; is a retinal degeneration; is a Hereditary Eye Diseases
